Organism: Mus musculus
Source: Gene Ontology annotations
Aspect: biological process
Evidence codes: IMP mutant phenotype

Genes annotated directly (2):
- Pou3f2 (POU domain, class 3, transcription factor 2): acts upstream of or within, IMP (results in development of neurohypophysis) PMID:8543156
- Otp (orthopedia homeobox): acts upstream of or within, IMP (results in development of neurohypophysis pars nervosa) PMID:10557207

GO term: neurohypophysis development
The progression of the neurohypophysis over time from its initial formation until its mature state. The neurohypophysis is the part of the pituitary gland that secretes hormones involved in blood pressure regulation.
Identifier: GO:0021985
Synonyms: neurophysis development; posterior pituitary development; posterior pituitary gland development
Parent terms: is a gland development; part of pituitary gland development
